Phenotype: pectoral fin nerve
Species: Danio rerio
Database: ZFIN single-gene phenotypes, by affected structure or process
Description: Nerve that is part of the pectoral fin.
Identifier: ZFA:0005436
Parent terms: is a anatomical entity; is a nerve; part of pectoral fin
Child terms with annotated genes: pectoral fin motor nerve (2)
Aspect: zebrafish anatomy

Genes whose perturbation gives this phenotype (1):
- foxc1a (forkhead box C1a): (axon terminus decreased amount) foxc1a<p162/p162>; ml2Tg ZDB-PUB-150212-4; (axon terminus decreased amount) foxc1a<p162/p162> ZDB-PUB-150212-4; (neuromuscular junction decreased amount) foxc1a<p162/p162> ZDB-PUB-150212-4

Further genes annotated to more specific terms (1):
- isl1a (ISL LIM homeobox 1a)
